Rabbit hemorrhagic disease virus-BS89: curated Gene Ontology annotations
Source: UniProt-GOA
Evidence codes: ISS sequence or structural similarity

host cell cytoplasm (cellular component, GO:0030430)
- ORF1 (Genome polyprotein): located in, ISS

ribonucleoside triphosphate phosphatase activity (molecular function, GO:0017111)
- ORF1: enables, ISS
